# protein phosphorylation

Organism: Canis lupus familiaris
Source: Gene Ontology annotations
Aspect: biological process
Evidence codes: IDA direct assay; ISS sequence or structural similarity

The process of introducing a phosphate group on to a protein.

Genes annotated directly (3):
- PDGFB (platelet derived growth factor subunit B): involved in, ISS
- PRKCD (protein kinase C delta): involved in, ISS
- PRKDC (protein kinase, DNA-activated, catalytic subunit): involved in, ISS

Shown not to apply (1):
- TRIB2 (tribbles pseudokinase 2): involved in, IDA PMID:9342215

Further genes annotated to more specific terms (1):
PDGFRB

Identifier: GO:0006468
Synonyms: protein amino acid phosphorylation
Parent terms: is a phosphorylation; is a protein modification process
Child terms with annotated genes: peptidyl-serine phosphorylation (2); peptidyl-threonine phosphorylation (1); peptidyl-tyrosine phosphorylation (1); protein autophosphorylation (1)
